Organism: Xenopus laevis
Source: Alliance of Genome Resources disease annotations
Evidence codes: IEA electronic annotation

Associated genes (2):
- cacng2.S (calcium channel, voltage-dependent, gamma subunit 2 S homeolog): implicated via orthology, IEA based on CACNG2 (Hsa)
- cacng2.L (calcium channel, voltage-dependent, gamma subunit 2 L homeolog): implicated via orthology, IEA based on CACNG2 (Hsa)

Disease: autosomal dominant intellectual developmental disorder 10
An autosomal dominant intellectual developmental disorder that has material basis in an autosomal dominant mutation of the CACNG2 gene on chromosome 22q12.3.
Identifier: DOID:0070040
Synonyms: autosomal dominant mental retardation 10; autosomal dominant non-syndromic intellectual disability 10; CACNG2-RELATED CONDITION; INTELLECTUAL DISABILITY, AUTOSOMAL DOMINANT 10; MRD10
Parent terms: is a autosomal dominant intellectual developmental disorder
